Organism: Drosophila melanogaster
Source: Alliance of Genome Resources disease annotations
Evidence codes: IEA electronic annotation

Associated genes (1):
- Mhc (Myosin heavy chain): implicated via orthology, IEA based on MYH3 (Hsa)

Disease: contractures, pterygia, and spondylocarpotarsal fusion syndrome 1A
A contractures, pterygia, and spondylocarpotarsal fusion syndrome that is characterized by contractures of proximal and distal joints, pterygia involving the neck, axillae, elbows, and/or knees, as well as variable vertebral, carpal, and tarsal fusions and short stature and that has material_basis_in heterozygous mutation in the MYH3 gene on chromosome 17p13.
Identifier: DOID:0081321
Synonyms: autosomal dominant multiple pterygium syndrome; contractures, pterygia, and variable skeletal fusions syndrome 1A; CPSFS1A; CPSKF1A
Parent terms: is a autosomal dominant disease; is a contractures, pterygia, and spondylocarpotarsal fusion syndrome
